Term: Gilles de la Tourette syndrome
Species: Homo sapiens
Database: DISEASES (Jensen lab), experiments channel; confidence from 1 to 5
Description: A tic disorder that is characterized by multiple physical (motor) tics and at least one vocal (phonic) tic present for more than a year.
Identifier: DOID:11119
Synonyms: chronic motor and vocal tic disorder; combined multiple motor and vocal tic disorder; Gilles de la Tourette's disease; Gilles De La Tourette's Syndrome; GTS; Guinon's disease
Parent terms: is a syndrome; is a tic disorder; is a basal ganglia disease; is a Nervous System Heredodegenerative Disorders

Genes annotated directly: confidence 1, TIGA (66):
ZNHIT3, PITPNM2, TCF20, MYO19, ATP6V0A2, MIEF1, GPR33, PRPF40B, ALG14, TENM4, MRM1, NGEF, GIGYF2, ATF4, TLCD4, RFLNA, COL27A1, LGSN, KCNH3, FAM186B, NDUFA13, NCAN, SNORC, MAU2, NSD3,
ENTHD1, PHF3, ZNF664, NUBPL, SLC45A1, RPS19BP1, CCDC92, DHRS11, FMNL3, HAPLN4, RERE, MCRS1, ZNF536, GGNBP2, PBX4, BAG4, CILP2, SUGP1, PLPP5, CACNA1I, EYS, FOXP1, DNAH10, ORM1, DDHD2,
GMIP, CD47, LPAR2, MTRFR, TM6SF2, IFT57, TSSK6, CYP2D6, PIGW, TBC1D5, GATAD2A, LETM2, SPATS2, MPHOSPH9, PTP4A1, YJEFN3
